Transcription factor: HES4 (hes family bHLH transcription factor 4)
Species: Homo sapiens
Database: ChEA3 tissue library, innate immunity
Content: genes co-expressed with the factor in samples of this tissue

Co-expressed genes (300):
RHCG, NEURL3, ACOX3, ARID5A, ISG15, RIPK1, TMEM54, FFAR3, CFAP99, SLC25A28, DUSP2, HPN, TNFSF9, CCDC9, SLCO3A1, SHF, CTNNBL1, ISG20, SOCS1, PML, ZBTB42, RND1, ADIRF, SSTR2, CCL3,
EHD1, TRIP10, CCL3L3, LIMS2, TMEM63B, RASL11A, APOL2, ACTN2, NECTIN2, SCN1B, BATF2, DYRK3, IL27, SHFL, PTGES3P1, HES1, DNAAF1, GPR42, GPR132, PERM1, STX5, SLAMF1, SPSB1, ZNRF1, N4BP2L1,
CTD-3088G3.8, IL15, HLX, ADA, BAG1, ETV3L, EFNA1, NANS, NOD1, THAP2, ICAM1, STAT5A, ANGPTL4, ITPKC, C11orf96, OASL, TICAM1, ZNF277, SBSN, TSLP, CDCA4, CDC42EP2, MRPS24, IL10, TNFAIP8,
SOCS3, CCL4, PTGIR, IL15RA, OGFR, PRDM8, KRTCAP3, GMEB2, RTP4, BCL2A1, CCL5, ADPRS, APOL1, NIPAL4, PHF11, ADAD2, ICAM4, KMO, LCN6, TRADD, RNF19B, CAPSL, DHX58, VPS9D1, GPRC5A,
BLACE, C11orf91, AANAT, HAS1, WBP4, STAT4, SDC4, IL1RN, CEBPD, MAMLD1, RP11-465B22.3, UBE2S, PTX3, CDKN2B, PGM5, RELA, SMIM3, XIRP1, ETV7, RNF122, SNCG, GFPT2, TNIP1, CHMP4B, INAFM1,
HEATR9, PANX1, RIGI, CCL4L2, MOB2, GTF2B, IFI44, GADD45B, GGN, BANP, SLAMF7, TRAF1, ATF7IP2, RBM22, SPHK1, TRIM25, ASTL, KISS1R, TMEM217, RP11-397E7.4, PRPF3, BATF, BCL3, OSR2, NFKB2,
DYNLT1, GNRH2, CLCF1, REC8, FPGS, PRR5, GBP2, TRMT44, CYRIA, ELL, MGAM, LY6K, RP11-234B24.6, RAD9A, FBXL8, TRAF3IP2, YJU2, IFI35, MAD2L2, CD40, ANKLE2, CSF3, ACOD1, LRRFIP2, HAPLN3,
GADD45G, SNN, ABTB2, ADORA2A, PDGFRL, TMPRSS13, SCNN1D, PPP3CC, TCP10L2, NFKBIA, C1orf21, THAP3, HPCA, PLAAT1, WI2-1896O14.1, RIPOR3, MMAA, IL36RN, IL7, ARL5B, ADM, RP11-574K11.31, SLC22A1, NDUFB4P11, HIGD2B,
ADRB2, EXOC3L1, KIRREL2, OPTN, TNF, MB21D2, PARP12, HDX, CNP, TDRD7, SAV1, RBM17, LPCAT1, MMP19, SQOR, KLF9, ZC3H12A, CCRL2, DEFB1, RBBP8, INSIG1, HELZ2, CYP7B1, PHLDA2, ZC3HAV1,
TGM7, SOD2, CSF2, TNIP3, DDX60L, PALS1, TTC38, DCP1A, LRG1, MOV10, DNAJB6, C2orf76, TM4SF4, ATP10A, EZH2, BAMBI, ITIH4, SPATA31E1, SETP9, RDH14, SAP30BP, RP11-210H10__A.1, SERPINB1, PIM3, LRRC32,
LCP2, CGAS, SELENOK, STRIP2, MASTL, HCAR2, RABGEF1, ANO7L1, RNF149, NAPA, ELK1, SMTN, RP5-892F13.2, TJP2, MEFV, GCH1, IER3, CKB, ARMC5, GBP1P1, MUC1, RPL36P2, SPTBN5, NFKBIB, HERC6,
RHOC, PLEKHN1, MAP2K3, CDKN1A, PTGS2, GRAMD2B, SAMD4A, NOCT, MX2, STIMATE-MUSTN1, RBCK1, TMEM140, PLGRKT, PXT1, RHOU, NFKBIE, TEX30, HIVEP2, CDC42EP4, BCORP1, RSAD2, NKX3-1, TRIM26, SMCO4, MAD2L1BP
